Disease: primary pulmonary hypertension 7
Species: Homo sapiens
Database: Rat Genome Database disease ontology annotations
Description: This disease is an autosomal dominant disorder characterized by pulmonary arterial hypertension (PAH) and markedly elevated pulmonary vascular resistance. Congenital heart defects (CHD) have been observed, including atrial or ventricular septal defects, patent foramen ovale, and patent ductus arteriosus.
Identifier: DOID:9009354
Synonyms: PPH7; PULMONARY HYPERTENSION, PRIMARY, 7
Parent terms: is a primary pulmonary hypertension
Evidence codes: IAGP association of genotype and phenotype

Genes annotated directly (1):
- SOX17 (SRY-box transcription factor 17): IAGP from ClinVar; IAGP from OMIM; IAGP from ClinVar PMID:25741868
